Transcription factor: RBPJ (recombination signal binding protein for immunoglobulin kappa J region)
Species: Homo sapiens
Database: ChEA3 tissue library, colon
Content: genes co-expressed with the factor in samples of this tissue

Co-expressed genes (300):
ZKSCAN8 RFX7 CLIP4 SLC36A4 AIDA BBX MBNL2 VEZF1 MRAS CSGALNACT2 MTX3 RIMOC1 FBXO30 CCNI CDK14 RHOQ RBFOX2 WWC2 DENND5A TEAD1 MEF2A PHF10 SOS1 CBL CEP170
AKAP11 STX2 PSME4 PBX3 TMEM39A LONRF1 KIRREL1 EID1 ZNF134 FBXO11 NOTCH2 JMY WNK1 WAC DSE C2CD2 BRAF SNX18 PRKD3 BPNT2 CFL2 FRS2 SETD7 ANTXR1 OTUD4
CCSER2 SETD5 OGFRL1 USP32 SGCB PKD2 ZMYM4 RB1CC1 FERMT2 BACE1 ATP2B4 RAB11FIP2 HIVEP2 TGFBR1 NEXN CCDC88A SLC35B4 CCDC50 WDR26 MBNL1 RNMT TBCEL MTMR9 KATNAL1 SLFN5
LATS1 NCOA3 PRKAR1A RNF111 CTD-2010I16.1 KLF7 BBS10 RHBDD1 CEP120 MOB1B WDR35 GSK3B FGF2 PIK3CA BMERB1 EFR3A PREPL HELZ CPED1 SAXO6 TMX3 PALLD DNAAF9 ELK4 BLTP3B
SH3BGRL C9orf72 BTF3L4 KCTD20 GATAD2B ALCAM AC013461.1 CLASP1 SEPTIN2 NRDC RBMS1 VCAN MLLT10 QSER1 ABCC4 SPIRE1 TWSG1 PTPN12 RPRD1A JAZF1 RAB31 CD44 RNF38 UBE2G1 ZC2HC1A
EHD3 AC005682.6 EPG5 CLIC4 AMIGO2 ZC3H7A KMT2A ITGB1 FHOD3 CLMP TSPYL5 ARPP19 RNF141 ATXN7 UBXN2B HLTF DDR2 PAK2 CBX5 PICALM FILIP1L NFAT5 ERGIC2 ZNF175 MYCBP2
PCNX1 MARCHF7 ASPH TAB2 IGIP CDC42EP3 JARID2 PRNP ZNF532 NR3C1 MAP3K7 RNF217 FSTL1 AKT3 ENAH NFIL3 SLC41A1 SEC63 GRK3 IKZF4 DIPK1A ZDBF2 CAP2 ANO6 PIKFYVE
MAP4K3 MSRB3 CORO1C DEGS1 ACVR1 PUM2 PYGO1 ZFHX4 TANC2 PPP1R12A WDFY3 RANBP9 KLF12 CDK17 AZI2 SIX4 CCDC39 OSMR PTPN11 CALU SLC23A2 ASAP1 RMP64 SHISAL1 NIBAN1
RAB8B ZNF25 ZNF281 TMX4 RASSF8 MAPK1IP1L ZMAT3 MED13L SEPTIN7 ZFHX2 POPDC3 ZDHHC17 SH3PXD2B SLC9B2 CDC50A SLC22A15 UBE2R2 JMJD1C COL12A1 HEG1 LAMC1 VCL ZC3H11A CGGBP1 ANXA5
DRC2 EPM2AIP1 GYG1 KLHL29 RUFY3 HYCC1 RNF182 PABPC1 POLK MICU3 ZNF318 PAFAH1B1 HACD1 CFAP97 PTP4A2 MALT1 CEP85L HEATR6 GPX8 KLHL2 ZNF609 FHIP2A IFIT5 USPL1 TRIM44
FCHSD2 MAP4 ENOX1 AR FNDC3A ATF6 ZNF518B NEK7 UBQLN2 HIF1A RC3H2 FMNL2 KPNA3 BICRAL TMOD2 CHRM2 SPIN1 EHBP1 RIC1 MAP1A PPP3R1 HIPK1 GNPDA2 ELK3 IKZF5
CHSY1 SLC8A1 KIF2A SAV1 VAMP4 ZFP36L1 TRAM1 ANKRD50 TNKS2 CRTAP SSH1 USP24 ST3GAL5 PJVK MMD ATXN1L CREB3L2 DNAJC19P5 TAF9B AL590762.10 WASF1 ARID5B TMEM47 UBR5 MSANTD4
